PD217037
Homo sapiens, Probes & Drugs

Targets (5):
- CAWG_05553: cellular pActivity 5.7
- NPC1 (NPC intracellular cholesterol transporter 1): biochemical pActivity 5.8
- RAB9A (RAB9A, member RAS oncogene family): biochemical pActivity 6.05
- RORC (RAR related orphan receptor C): biochemical pActivity 4.5
- TIMM23 (translocase of inner mitochondrial membrane 23): biochemical pActivity 4.42
